# mesothoracic ventral oblique muscle cell

Organism: Drosophila melanogaster
Source: FlyBase phenotype annotations (phenotypic class, or the anatomical structure affected)

Any muscle cell (FBbt:00005074) that is part of some mesothoracic ventral oblique muscle (FBbt:00058366).

Genes whose perturbation gives this phenotype (1):
- insc (inscuteable): insc<8> PMID:9347916

Identifier: FBbt:00000535
Synonyms: T2 VO cell
Parent terms: is a ventral oblique muscle cell; is a mesothoracic oblique muscle cell; part of mesothoracic ventral oblique muscle
